# PMC6621562 F1

Organism: Homo sapiens
Source: Enrichr library PFOCR Pathways 2023
Set type: genes read from a pathway figure of a published paper
Resource: https://pfocr.wikipathways.org/

Genes (23):
DEPDC5, ITFG2, FLCN, DEPTOR, MTOR, RHEB, SGK1, PTEN, IRS1, TFEB, KICS2, RAC1, PHLPP1, CASTOR1, PDK1, ULK1, KPTN, SZT2, SH3BP4, ATG13, NPRL2, RICTOR, NPRL3

Study: PMC6621562
